Organism: Arabidopsis thaliana
Source: Gene Ontology annotations
Aspect: biological process
Evidence codes: IBA biological aspect of ancestor; IDA direct assay; IEA electronic annotation; IEP expression pattern; IGI genetic interaction; IMP mutant phenotype

Genes annotated directly (26):
- NPY5 (Phototropic-responsive NPH3 family protein): involved in, IEP PMID:24395791
- PATL2 (PATELLIN 2): acts upstream of or within, IGI with PATL2, AT1G30690, AT3G51670, AT4G09160 PMID:28687624
- MYB93 (myb domain protein 93): acts upstream of or within, IEP PMID:24902892
- FQR1 (flavodoxin-like quinone reductase 1): involved in, IDA PMID:11842161
- AT4G09160 (SEC14 cytosolic factor family protein / phosphoglyceride transfer family protein): acts upstream of or within, IGI with PATL2, AT1G30690, AT3G51670, AT4G09160 PMID:28687624 | involved in, IEA
- JAR1 (Auxin-responsive GH3 family protein): involved in, IEP PMID:10921909
- SCI1 (splicing regulatory glutamine/lysine-rich-like protein): acts upstream of or within, IGI with NPY2 PMID:25443839; IGI with YUC2, YUC2 PMID:25443839
- PRP3 (proline-rich protein 3): involved in, IEP PMID:10712533
- NAC071 (NAC domain containing protein 71): acts upstream of or within, IEP PMID:25182467
- VND7 (vascular related NAC-domain protein 7): involved in, IDA PMID:22345435; IBA
- AT3G51670 (SEC14 cytosolic factor family protein / phosphoglyceride transfer family protein): acts upstream of or within, IGI with PATL2, AT1G30690, AT4G09160 PMID:28687624 | involved in, IEA
- SGT1A (phosphatase-like protein): involved in, IMP PMID:16619029; IEA
- AT3G53970 (proteasome inhibitor-like protein): acts upstream of or within, IMP PMID:27109828
- AT2G35050 (kinase superfamily with octicosapeptide/Phox/Bem1p domain-containing protein): involved in, IDA PMID:38128538; IEA
- SRD2 (snRNA activating complex family protein): involved in, IEP PMID:16098103
- VCS (Transducin/WD40 repeat-like superfamily protein): involved in, IMP PMID:14660546
- XTH19 (xyloglucan endotransglucosylase/hydrolase 19): acts upstream of or within, IEP PMID:25182467
- AT1G30690 (Sec14p-like phosphatidylinositol transfer family protein): acts upstream of or within, IGI with PATL2, AT1G30690, AT3G51670, AT4G09160 PMID:28687624
- AGL15 (AGAMOUS-like 15): involved in, IEP PMID:15686521
- XTH20 (xyloglucan endotransglucosylase/hydrolase 20): acts upstream of or within, IEP PMID:25182467
- PLS (polari): involved in, IEP PMID:12172017; IEP PMID:9368412
- AT1G64625 (Serine/threonine-protein kinase WNK (With No Lysine)-like protein): acts upstream of or within, IEP PMID:23359424 | involved in, IBA
- NPY3 (Phototropic-responsive NPH3 family protein): involved in, IEP PMID:24395791
- AT1G79570 (kinase superfamily with octicosapeptide/Phox/Bem1p domain-containing protein): involved in, IDA PMID:38128538; IEA
- ENP (Phototropic-responsive NPH3 family protein): involved in, IEP PMID:24395791
- SKP2A (F-box/RNI-like superfamily protein): involved in, IDA PMID:19704565

Genes annotated directly: involved in, IEA (6):
- AT1G04700 (PB1 domain-containing protein tyrosine kinase)
- AT1G16270 (kinase superfamily with octicosapeptide/Phox/Bem1p domain-containing protein)
- AT3G24715 (kinase superfamily with octicosapeptide/Phox/Bem1p domain-containing protein)
- AT3G46920 (kinase superfamily with octicosapeptide/Phox/Bem1p domain-containing protein)
- AT5G57610 (kinase superfamily with octicosapeptide/Phox/Bem1p domain-containing protein)
- SGT1B (phosphatase-like protein)

Further genes annotated to more specific terms (102):
AAR3, ABA3, ABCG37, ABP1, AFB2, AFB3, AFB4, AFB5, ARAC1, ARF10, ARF17, AT1G13670, AT1G54200, AT1G69160, AT2G23060, AT2G30090, AT3G13980, AT3G22810, AT3G42800, AT3G42830, AT5G12050, AT5G42190, AT5G43870, AT5G47440, AT5G67140,
AT5G67430, ATG2, AXR1, AXR3, B73, BRL2, BRX, BT2, CNX7, CPL2, CUL1, CUL2, DFL1, FKD1, GER1, GER3, GLP9, GRH1, HAT2, HLS1, IAA9, IBR5, ITPK1, MEO, MOB1-like,
MPK1, NAC1, NDPK2, PCN, PEN3, PID, RBX1, RVE1, SFR6, SK10, SK11, SK12, SK13, SK14, SK15, SK16, SK18, SK19, SK20, SK21, SK3, SK4, SK5, SK6, SK7,
SK8, SK9, SKP1, STV1, TET10, TET11, TET12, TET13, TET14, TET15, TET16, TET17, TET2, TET3, TET4, TET5, TET6, TET7, TET8, TET9, TIR1, TMK1, TRN2, TTL3, UBP14,
VIK, WOX11

GO term: cellular response to auxin stimulus
Any process that results in a change in state or activity of a cell (in terms of movement, secretion, enzyme production, gene expression, etc.) as a result of an auxin stimulus.
Identifier: GO:0071365
Parent terms: is a response to auxin; is a cellular response to hormone stimulus
Child terms with annotated genes: auxin-activated signaling pathway (101); cellular response to indolebutyric acid stimulus (2)
